Organism: Xenopus tropicalis
Source: Gene Ontology annotations
Aspect: cellular component
Evidence codes: ISS sequence or structural similarity

Genes annotated directly (2):
- actn1 (actinin alpha 1): located in, ISS
- vcl (vinculin): located in, ISS

GO term: outer dense plaque of desmosome
The desmosomal part containing plakoglobins, plakophilins, the N-termini of desmoplakins, as well as the cytoplasmic tails of the desmosomal cadherins, which together attach the plaque to the plasma membrane.
Identifier: GO:0090636
Parent terms: is a cellular anatomical structure; part of desmosome
